# Leiomyoma

Organism: Homo sapiens
Source: Enrichr library Jensen DISEASES
Set type: genes associated with a disease
Resource: http://diseases.jensenlab.org/

Genes (24):
FH, CALD1, TSC2, TP63, MED12, KIT, NDUFB11, VCAN, COL4A5, GNRH1, FAM241B, IVL, HPSE2, MME, PGR, FAM9A, CLEC2A, CD34, COL4A6, PRDM10, CRABP2, KLF11, TGFB3, HMGA2
